GO term: distal tubule morphogenesis
Species: Mus musculus
Database: Gene Ontology annotations
Description: The process in which the anatomical structures of a distal tubule are generated and organized. The distal tubule is a nephron tubule that begins at the macula densa and extends to the connecting tubule.
Identifier: GO:0072156
Parent terms: is a nephron tubule morphogenesis; part of distal tubule development
Child terms with annotated genes: metanephric distal tubule morphogenesis (1)
Aspect: biological process
Evidence codes: IEA electronic annotation; ISO sequence orthology; ISS sequence or structural similarity

Genes annotated directly (2):
- Klhl3 (kelch-like 3): involved in, ISS; IEA; ISO
- Wnk4 (WNK lysine deficient protein kinase 4): involved in, ISS; IEA; ISO

Further genes annotated to more specific terms (1):
Pkd1
